# response to toxic substance

Organism: Bos taurus
Source: Gene Ontology annotations
Aspect: biological process
Evidence codes: IBA biological aspect of ancestor; IEA electronic annotation; ISS sequence or structural similarity

Any process that results in a change in state or activity of a cell or an organism (in terms of movement, secretion, enzyme production, gene expression, etc.) as a result of a toxic stimulus.

Genes annotated directly (5):
- PON2 (paraoxonase 2): involved in, IBA
- SLC6A4 (solute carrier family 6 member 4): involved in, ISS; IEA
- CCL3 (chemokine (C-C motif) ligand 3): involved in, ISS
- BAX (BCL2 associated X, apoptosis regulator): involved in, ISS
- BLMH (bleomycin hydrolase): involved in, IBA

Genes annotated directly: involved in, IEA (5):
- SLC30A4 (solute carrier family 30 member 4)
- SCN11A (sodium voltage-gated channel alpha subunit 11)
- CCL5 (C-C motif chemokine ligand 5)
- SLC7A11 (solute carrier family 7 member 11)
- TRPM6 (transient receptor potential cation channel subfamily M member 6)

Further genes annotated to more specific terms (111):
- TXNRD1 (thioredoxin reductase 1)
- TP53INP1 (tumor protein p53 inducible nuclear protein 1)
- ADH4 (alcohol dehydrogenase 4 (class II), pi polypeptide)
- CYGB (cytoglobin)
- PRDX3 (peroxiredoxin 3)
- GSR (glutathione-disulfide reductase)
- SLC30A1 (solute carrier family 30 member 1)
- MT2A (metallothionein 2A)
- ABCG2 (ATP binding cassette subfamily G member 2)
- P55942
- RAB40B (RAB40B, member RAS oncogene family)
- GSTA1 (glutathione S-transferase alpha 1)
- GPX7 (glutathione peroxidase 7)
- A0AAA9S7P6
- RALBP1 (ralA binding protein 1)
- DUOX1 (dual oxidase 1)
- SLC29A4 (solute carrier family 29 member 4)
- SLC17A3 (solute carrier family 17 member 3)
- PRDX1 (peroxiredoxin 1)
- PRDX4 (peroxiredoxin 4)
- MB (myoglobin)
- P55943
- GSTK1 (glutathione S-transferase kappa 1)
- EDNRA (endothelin receptor type A)
- FABP1 (fatty acid binding protein 1)
- TPO (thyroid peroxidase)
- EDN1 (endothelin 1)
- AADAC (arylacetamide deacetylase (esterase))
- F1MNQ4
- PARK7 (Parkinsonism associated deglycase)
- ADK (adenosine kinase)
- MT1A (metallothionein-1A)
- PGP (phosphoglycolate phosphatase)
- OPRD1 (opioid receptor delta 1)
- SLC47A1 (solute carrier family 47 member 1)
- ATP7B (ATPase copper transporting beta)
- RDH12 (retinol dehydrogenase 12)
- SESN2 (sestrin 2)
- PRDX6 (peroxiredoxin 6)
- SLC11A1 (solute carrier family 11 member 1)
- MTNR1A (melatonin receptor 1A)
- MPO (myeloperoxidase)
- MTARC1 (mitochondrial amidoxime reducing component 1)
- PRDX5 (peroxiredoxin 5)
- ALDH1A1 (aldehyde dehydrogenase 1 family member A1)
- CP (ceruloplasmin)
- MAPDA (N6-Methyl-AMP deaminase)
- ESD (esterase D)
- PTGS1 (prostaglandin-endoperoxide synthase 1)
- ALOX5AP (arachidonate 5-lipoxygenase activating protein)
- GPX4 (glutathione peroxidase 4)
- SLC47A2 (solute carrier family 47 member 2)
- CCS (copper chaperone for superoxide dismutase)
- PRDX2 (peroxiredoxin 2)
- LOC613358 (metallothionein 1E)
- GPX8 (glutathione peroxidase 8 (putative))
- SOD2 (superoxide dismutase 2)
- SLC30A10 (solute carrier family 30 member 10)
- PTGES (prostaglandin E synthase)
- SELENOT (selenoprotein T)
- PXDN (peroxidasin)
- LOC783879 (glutathione S-transferase mu 1)
- GPX5 (glutathione peroxidase 5)
- GPX1 (glutathione peroxidase 1)
- AQP8 (aquaporin 8)
- TXNRD3 (thioredoxin reductase 3)
- PCSK1N (proprotein convertase subtilisin/kexin type 1 inhibitor)
- CLIC1 (chloride intracellular channel 1)
- LANCL1 (LanC like glutathione S-transferase 1)
- ALDH3A1 (aldehyde dehydrogenase 3 family member A1)
- LTC4S (leukotriene C4 synthase)
- PRXL2A (peroxiredoxin like 2A)
- LPO (lactoperoxidase)
- SLC67A1 (solute carrier family 67 member 1)
- PNKD (PNKD metallo-beta-lactamase domain containing)
- DUOX2 (dual oxidase 2)
- HAGH (hydroxyacylglutathione hydrolase)
- A0AAA9TM82
- HAGHL (hydroxyacylglutathione hydrolase like)
- LOC785216 (glutathione S-transferase omega-1)
- PTGS2 (prostaglandin-endoperoxide synthase 2)
- SLC39A8 (solute carrier family 39 member 8)
- SOD3 (superoxide dismutase 3)
- APOA4 (apolipoprotein A4)
- GPX3 (glutathione peroxidase 3)
- CAT (catalase)
- SRXN1 (sulfiredoxin 1)
- AIFM2 (AIF family member 2)
- GATD1 (glutamine amidotransferase class 1 domain containing 1)
- MT3 (metallothionein 3)
- A0ABI0P1I9
- TST (thiosulfate sulfurtransferase)
- GSTO2 (glutathione S-transferase omega 2)
- MTARC2 (mitochondrial amidoxime reducing component 2)
- TRPA1 (transient receptor potential cation channel subfamily A member 1)
- MGST1 (microsomal glutathione S-transferase 1)
- ALDH2 (aldehyde dehydrogenase 2 family member)
- LOC101907769 (metallothionein-1A-like)
- UBIAD1 (UbiA prenyltransferase domain containing 1)
- MGST2 (microsomal glutathione S-transferase 2)
- NQO1 (NAD(P)H quinone dehydrogenase 1)
- MGST3 (microsomal glutathione S-transferase 3)
- NXN (nucleoredoxin)
- AKR1A1 (aldo-keto reductase family 1 member A1)
- TXNRD2 (thioredoxin reductase 2)
- GPX2 (glutathione peroxidase 2)
- SOD1 (superoxide dismutase 1)
- SLC22A2 (solute carrier family 22 member 2)
- AMBP (alpha-1-microglobulin/bikunin precursor)
- APOE (apolipoprotein E)
- ADH5 (alcohol dehydrogenase 5 (class III), chi polypeptide)

Identifier: GO:0009636
Parent terms: is a response to chemical
Child terms with annotated genes: cellular response to toxic substance (95); detoxification (107)
